Organism: Homo sapiens
Source: DSigDB
Evidence: approved drug, ChEMBL activity

Targets (1):
- KDM4E (lysine demethylase 4E): Potency 28183.8 nM

Compound: Metvixia
